GO term: G protein-coupled dopamine receptor signaling pathway
Species: Xenopus tropicalis
Database: Gene Ontology annotations
Description: A G protein-coupled receptor signaling pathway initiated by a dopamine binding to its receptor on the surface of a target cell, and ending with the regulation of a downstream cellular process.
Identifier: GO:0007212
Parent terms: is a G protein-coupled receptor signaling pathway; part of cellular response to dopamine
Child terms with annotated genes: adenylate cyclase-activating dopamine receptor signaling pathway (1); adenylate cyclase-inhibiting dopamine receptor signaling pathway (2); phospholipase C-activating dopamine receptor signaling pathway (5)
Aspect: biological process
Evidence codes: IBA biological aspect of ancestor

Genes annotated directly: involved in, IBA (7):
drd1, drd5, gnao1, gnb5, LOC100490372, poc1b, rgs9

Further genes annotated to more specific terms (6):
- drd2 (dopamine receptor D2)
- drd4 (dopamine receptor D4)
- gna11 (guanine nucleotide binding protein (G protein), alpha 11 (Gq class))
- gna14 (guanine nucleotide binding protein (G protein), alpha 14)
- gna15 (guanine nucleotide binding protein (G protein), alpha 15 (Gq class))
- gnal (G protein subunit alpha L)
